GTF2B
Homo sapiens, Harmonizome dataset Pathway Commons Protein-Protein Interactions

general transcription factor IIB. This gene encodes the general transcription factor IIB, one of the ubiquitous factors required for transcription initiation by RNA polymerase II. The protein localizes to the nucleus where it forms a complex (the DAB complex) with transcription factors IID and IIA. Transcription factor IIB serves as a bridge between IID, the factor which initially recognizes the promoter sequence, and RNA polymerase II. [provided by RefSeq, Jul 2008] (NCBI Entrez Gene Database, 2959)

Link: http://www.ncbi.nlm.nih.gov/gene/2959
Set type: interacting protein
Association: protein-protein associations from low-throughput or high-throughput protein-protein interaction data
Measurement: association by data aggregation

Genes (931):
A1CF, AARS1, ABCE1, ABCF1, ABT1, ACAT1, ACLY, ACO2, ACP1, ACSM3, ACTA1, ACTBL2, ACTC1, ACTL6A, ACTN4, ACTR2, ACTR3, ADAMTSL4, ADD1, ADD3, AFDN, AIMP1, AIMP2, AK2, AKR7A2,
ALDH18A1, ALDOA, ALYREF, ANKHD1, ANKRD17, ANP32B, ANXA1, AP2A1, AP2M1, AP2S1, API5, APOE, APRT, ARC, ARCN1, ARF5, ARHGEF2, ARL2, ARPC3, ASCC3, ASF1A, ASPH, ATAD3A, ATF4, ATIC,
ATP5F1A, ATP5F1B, ATP5F1C, ATP5ME, ATXN2L, AUH, BAX, BCL3, BCLAF1, BLVRB, BOLA2, BRMS1, BUB3, BUD23, BUD31, BYSL, C19orf53, CACYBP, CAD, CAMK2G, CAPN1, CAPNS1, CAPRIN1, CAPZA1, CAPZB,
CBL, CBX3, CCAR1, CCT2, CCT3, CCT4, CCT5, CCT6A, CCT7, CCT8, CD2AP, CDC5L, CDK1, CDK4, CDKN2A, CELF2, CFAP410, CFL1, CHCHD1, CHCHD3, CHD4, CHMP2A, CHMP4B, CIITA, CIRBP,
CKAP5, CLIC1, CLTA, CLTC, CNBP, CNOT1, CNP, COASY, COBLL1, COG8, COPA, CORO1C, CPSF1, CPSF2, CPSF3, CPSF6, CPSF7, CREBBP, CRKL, CSDE1, CSE1L, CSNK1A1, CSNK2B, CSTF2, CTBP1,
CTDP1, CTNND1, CTSD, CTSH, CYCS, DARS1, DAZAP1, DBN1, DBR1, DDOST, DDX1, DDX17, DDX18, DDX20, DDX21, DDX39B, DDX3X, DDX3Y, DDX42, DDX47, DDX5, DDX54, DDX55, DDX6, DECR1,
DEPDC7, DHX15, DHX16, DHX30, DHX38, DHX8, DHX9, DIAPH1, DIS3, DKC1, DNAH1, DNAJA2, DNAJC7, DNAJC9, DNM2, DNMT1, DPY30, DRG1, DTYMK, DUS3L, DYNC1H1, EBNA1BP2, EDC4, EEF1B2, EEF1D,
EEF1E1, EEF2, EFTUD2, EHHADH, EIF2S1, EIF2S2, EIF2S3, EIF3A, EIF3B, EIF3C, EIF3D, EIF3E, EIF3F, EIF3G, EIF3H, EIF3I, EIF3K, EIF3L, EIF3M, EIF4A3, EIF4B, EIF4E, EIF4G1, EIF4G2, EIF4H,
ELAVL1, EMD, EMG1, EML4, EP300, EPB41L2, EPN1, EPRS1, EPS15, EPS15L1, ERCC3, ERH, ERI1, ERLIN1, ESD, ESF1, ESR1, ESRRA, ESYT1, ETF1, EWSR1, EXOSC4, EXOSC6, FARSB, FASN,
FASTKD2, FBL, FBXO25, FEN1, FERMT3, FHOD1, FIP1L1, FKBP4, FLNA, FLNB, FLNC, FLOT1, FN1, FOXF2, FSCN1, FUBP1, FUBP3, FUS, FXR1, G3BP1, G3BP2, GALK1, GANAB, GAPDH, GAR1,
GART, GCN1, GEMIN2, GEMIN5, GLRX3, GMPS, GNAI3, GNB1L, GOLGA7, GP1BB, GPKOW, GRB2, GRB7, GRWD1, GSTK1, GSTP1, GTF2A1, GTF2E1, GTF2E2, GTF2F1, GTF2F2, GTF2H1, GTF2H4, GTF2I, GTPBP1,
GUF1, H1-0, H1-1, H1-10, H1-4, H1-5, H1-6, H2BC13, H3-3A, H3-4, H4C6, HADHA, HADHB, HARS1, HARS2, HBA2, HBE1, HBG1, HBG2, HBZ, HDLBP, HEATR1, HEXIM1, HEXIM2, HIP1,
HIP1R, HK2, HKDC1, HMGA1, HMGB1, HMGB2, HMGB3, HMGCL, HNF1A, HNF4A, HNRNPA0, HNRNPA1, HNRNPA2B1, HNRNPA3, HNRNPAB, HNRNPC, HNRNPD, HNRNPDL, HNRNPF, HNRNPH1, HNRNPH3, HNRNPK, HNRNPL, HNRNPLL, HNRNPM,
HNRNPR, HNRNPU, HP1BP3, HSD17B10, HSD17B4, HSF1, HSP90AA1, HSP90AB1, HSPA1B, HSPA5, HSPA8, HSPA9, HSPB1, HSPD1, HSPE1, IARS1, IFIT1, IFIT3, IGF2BP1, IGF2BP2, IGF2BP3, IGF2R, IGHG1, IK, IKZF1,
ILF2, ILF3, IMMT, IMP3, INPPL1, INTS1, INTS10, INTS12, INTS2, INTS6, IPO5, IPO7, IST1, ITGA5, ITSN2, JAK3, JUN, KARS1, KCNAB2, KHDRBS1, KHSRP, KIDINS220, KIF2C, KLF5, KPNA2,
KPNB1, KRT16, KRT19, KRT2, KRT6A, KRT8, KRT9, LAD1, LARP1, LARS1, LDHA, LDHB, LGALS1, LIG3, LMNA, LMNB1, LONP1, LPCAT1, LRCH4, LRPPRC, LRRC47, LRRC59, LSM1, LSM14A, LSM14B,
LSM2, LSM3, LSM4, LSM5, LSM6, LSM7, LUC7L, LUC7L2, LUC7L3, LYPLA1, LYPLA2, LYZ, MACF1, MACROD1, MACROH2A1, MAP1S, MAP4, MAP4K4, MAPK1, MAPRE1, MARCKS, MARCKSL1, MARS1, MATR3, MBNL1,
MCM2, MCM3, MCM4, MCM5, MCM7, MDN1, MECP2, MED1, MED17, MED21, MED27, MEMO1, METTL1, MICU1, MIF, MKX, MOGS, MPHOSPH10, MPO, MRM1, MRPL19, MRPL43, MRPS12, MRPS23, MRTO4,
MSH2, MSH6, MTDH, MTHFD1, MTHFD1L, MTREX, MYBBP1A, MYC, MYH11, MYH9, MYL12B, MYL6, MYO18A, NAA15, NAA38, NACA, NAPA, NARS1, NARS2, NCOA1, NCOA3, NCOA4, NCOR1, NDUFA2, NDUFS1,
NDUFS3, NELFA, NELFB, NELFCD, NELFE, NFATC2IP, NME2, NMT1, NOA1, NOB1, NOC4L, NOLC1, NONO, NOP56, NOP9, NPLOC4, NQO1, NR1D2, NR2F1, NR5A1, NSRP1, NSUN2, NTPCR, NUCLEOLIN, NUDC,
NUDT21, NUP155, NUP188, NUP210, NUP214, NUP93, NXF1, OGT, PABPC1, PABPC4, PABPN1, PAFAH1B3, PAICS, PARP1, PBXIP1, PCBP1, PCBP2, PCM1, PCMT1, PDCD10, PDCD6, PDCD6IP, PDF, PDHA1, PECR,
PEG10, PEG3, PES1, PFDN2, PFKL, PFKP, PFN1, PGAM5, PGD, PHB1, PHB2, PHF5A, PHGDH, PI4KA, PICALM, PIK3R2, PIN1, PIP4K2A, PKP2, PLEC, PLK1, PML, PMVK, PNO1, PNP,
POLD1, POLD2, POLD3, POLDIP3, POLR1C, POLR2A, POLR2B, POLR2C, POLR2E, POLR2H, POLR2J, POLR3A, POLR3C, POLRMT, POP4, POP5, POU3F2, PPA1, PPIA, PPID, PPIH, PPIL1, PPP1CA, PPP1CB, PPP1CC,
PPP2R1A, PPT1, PRDX1, PRDX2, PRDX6, PRKCI, PRKDC, PRMT1, PRMT5, PRP4K, PRPF19, PRPF3, PRPF31, PRPF8, PRRC2A, PRRC2C, PSMA1, PSMA3, PSMA4, PSMA7, PSMB1, PSMB2, PSMC2, PSMC5, PSMC6,
PSMD11, PSMD12, PSMD13, PSMD2, PSMD3, PSMD9, PSME3, PSPC1, PTBP1, PTBP3, PTGES3, PTPN11, PTPN23, PUF60, PUM1, PUS1, PUS7, PUS7L, PYCR1, QARS, QKI, RAB10, RAB35, RAC1, RAC2,
RACK1, RAN, RANBP1, RAP1B, RAP2B, RARS1, RASAL3, RAVER1, RBBP7, RBM12, RBM14, RBM15, RBM19, RBM22, RBM26, RBM27, RBM3, RBM39, RBM4, RBM42, RBMX, RBMY1A1, RCC1, RCC2, RECQL,
RECQL5, REL, RELA, REST, RFC1, RFC2, RFC3, RFC4, RFC5, RNMT, RPA1, RPL10, RPL10A, RPL11, RPL12, RPL13, RPL13A, RPL15, RPL17, RPL18, RPL18A, RPL19, RPL21, RPL22, RPL23,
RPL23A, RPL24, RPL26, RPL26L1, RPL27A, RPL3, RPL30, RPL31, RPL32, RPL35, RPL36A, RPL38, RPL4, RPL5, RPL6, RPL7, RPL7A, RPL8, RPLP0, RPN1, RPP30, RPP38, RPS10, RPS11, RPS12,
RPS13, RPS14, RPS15A, RPS17, RPS18, RPS19, RPS2, RPS20, RPS21, RPS23, RPS24, RPS25, RPS26, RPS27, RPS28, RPS29, RPS3, RPS3A, RPS4X, RPS4Y2, RPS5, RPS6, RPS7, RPS8, RPS9,
RPSA, RRP12, RSL1D1, RTCA, RTCB, RTRAF, RUVBL1, RUVBL2, RXRB, S100A7, S100A8, SAP130, SAP25, SAP30, SAR1B, SARS1, SART1, SART3, SCAP, SCRIB, SDAD1, SDCBP, SDHA, SDHB, SEC24C,
SEC31A, SEH1L, SEPTIN7, SERBP1, SF1, SF3A3, SF3B1, SF3B2, SF3B3, SF3B5, SFPQ, SGPL1, SHMT2, SIN3A, SIN3B, SLC1A2, SLC22A2, SLC25A5, SLC2A1, SLIRP, SMARCA4, SMARCA5, SMARCB1, SMARCC1, SMARCC2,
SMARCD1, SMARCE1, SMCHD1, SMU1, SMURF1, SMURF2, SND1, SNRNP200, SNRNP70, SNRPA1, SNRPB2, SNRPC, SNRPD1, SNRPD2, SNRPD3, SNRPF, SNRPN, SNX3, SP1, SPATS2L, SPTBN1, SRA1, SREK1, SRI, SRM,
SRP14, SRP9, SRRT, SRSF1, SRSF11, SRSF2, SRSF3, SRSF4, SRSF5, SRSF6, SRSF7, SRSF9, SSB, SSBP1, SSRP1, STAT5B, STIP1, STMN1, STOM, STON2, STRAP, SUB1, SUPT4H1, SUPT5H, SUPT6H,
SYK, SYNCRIP, TAF1, TAF11, TAF15, TAF9, TAGLN2, TARDBP, TARS1, TARS2, TBC1D15, TBL2, TBP, TBPL1, TCEA1, TCEA2, TCERG1, TCP1, TFAM, TFB2M, TFPI, THRA, THRAP3, THUMPD1, TIA1,
TIAL1, TJP1, TJP2, TMEM214, TMPO, TNPO1, TOMM34, TOP1, TOP2A, TOX4, TPR, TRA2B, TRAM2, TRAP1, TRIM25, TRIM28, TRMT112, TRMT2A, TRMT6, TRMT61A, TSLIG2, TSLIG3A, TSLIG3B, TSN, TTC9C,
TTLL12, TUBB, TUBB4B, TUBB6, TUFM, TXN, TYMS, U2AF1, U2AF2, UBAP2L, UBC, UBE2M, UBE2NL, UBL5, UBR4, UCK2, UHRF1, UPF1, USP10, USP39, USP7, UTP18, VAMP8, VAPA, VARS1,
VASP, VCAM1, VCL, VCP, VDAC1, VDAC2, VDR, VIM, VPS35, VTA1, WDR36, XPO1, XPO5, XRCC5, XRCC6, XRN2, YARS1, YBX1, YES1, YTHDF2, YTHDF3, YWHAB, YWHAE, YWHAZ, YY1,
ZC3H15, ZC3H4, ZC3HAV1, ZNF787, ZRANB2, ZYX
